# MP_ABNORMAL_SPLEEN_B_CELL_FOLLICLE_NUMBER

Organism: Mus musculus
Source: MSigDB 2026.2.Mm, Mammalian Phenotype Ontology

any anomaly in the number of areas of the white pulp where the affinity maturation of B cells and the generation of memory B cells and plasma cells occur

Members (15):
- Abcc4 (ATP-binding cassette, sub-family C member 4)
- Alox15 (arachidonate 15-lipoxygenase)
- Fen1 (flap structure specific endonuclease 1)
- Foxp3 (forkhead box P3)
- Gimap5 (GTPase, IMAP family member 5)
- Ighm (immunoglobulin heavy constant mu)
- Lta (lymphotoxin A)
- Ltb (lymphotoxin B)
- Map3k14 (mitogen-activated protein kinase kinase kinase 14)
- Picalm (phosphatidylinositol binding clathrin assembly protein)
- Ppt2 (palmitoyl-protein thioesterase 2)
- Sharpin (SHANK-associated RH domain interacting protein)
- Terc (telomerase RNA component)
- Tle4 (transducin-like enhancer of split 4)
- Tnf (tumor necrosis factor)

Exact source: MP:0014261
